Organism: Homo sapiens
Source: miEAA, NPInter precursor

microRNAs (2):
hsa-mir-137 hsa-mir-32

microRNA set: ZFYVE21
